Organism: Xenopus laevis
Source: Alliance of Genome Resources disease annotations
Evidence codes: IEA electronic annotation

Associated genes (11):
- c3.L (complement C3 L homeolog): marker via orthology, IEA based on C3 (Hsa)
- c3.S (complement C3 S homeolog): marker via orthology, IEA based on C3 (Hsa)
- cfb.L (complement factor B L homeolog): marker via orthology, IEA based on CFB (Hsa)
- cfb.S (complement factor B S homeolog): marker via orthology, IEA based on CFB (Hsa)
- gstm1.S (glutathione S-transferase mu 1 S homeolog): implicated via orthology, IEA based on GSTM1 (Hsa)
- lta.L (lymphotoxin alpha L homeolog): implicated via orthology, IEA based on LTA (Hsa)
- lta.S (lymphotoxin alpha S homeolog): implicated via orthology, IEA based on LTA (Hsa)
- tnf.L (tumor necrosis factor L homeolog): implicated via orthology, IEA based on TNF (Hsa)
- tnf.S (tumor necrosis factor S homeolog): implicated via orthology, IEA based on TNF (Hsa)
- vdr.L (vitamin D receptor L homeolog): implicated via orthology, IEA based on VDR (Hsa)
- vdr.S (vitamin D receptor S homeolog): implicated via orthology, IEA based on VDR (Hsa)

Disease: erythema nodosum
A panniculitis that is characterized by sudden onset of painful, erythematous, subcutaneous nodules mainly localized to the pretibial areas. Lesions are usually bilateral and symmetrical, ranging from 1 to 5 cm in diameter.
Identifier: DOID:0080750
Parent terms: is a panniculitis; is a Drug Eruptions; is a Erythema
